ZKSCAN7 (zinc finger with KRAB and SCAN domains 7)
Homo sapiens, ChEA3 tissue library, pancreas

Content: genes co-expressed with the factor in samples of this tissue

Co-expressed genes (300):
ESRRG, UNC79, ARMH4, SOX5, ZDHHC21, SRSF12, MYO3A, ZNF253, RAB3B, ZFP28, TIMM10B, SMAD4, SIM1, WNK3, TP53BP1, ZNF660, MYO16, CSRNP3, HS6ST3, ST8SIA3, SCN3B, TSPYL3, WDFY3, GSTA4, RGS7,
FNBP1L, ZNF135, FNDC3A, MTMR7, MED23, HLCS, EYA3, SYNJ2BP, CHST9, SERTM1, COG6, ETNK1, LRRC49, RAB3GAP2, PAK3, PDE3B, GRIA3, ARL1, DSCAM, PNMA8A, STXBP6, GNAI1, TNKS, GALNT13, FGF12,
A1CF, SAR1B, PGR, FAM135A, ZMYM2, NOL4, CLCC1, VWA5A, INPP5F, DOP1A, EPB41L5, SMAD5, ELL2, MAP2, HTR1F, NRXN1, RP11-382A20.3, CSNK1G1, KIF21A, ENPP1, FRS2, AC026369.1, GCNT4, ZNF134, NCAM1,
PLPPR1, TMOD2, XPR1, FRRS1L, ST18, CTA-246H3.8, SLC25A53, CNTN3, PCM1, NLGN1, GCH1, PEG3, TCP11X1, HACD3, APPBP2, ZFYVE9, CDH10, ZNF772, BTF3L4, SLC25A51, ASXL3, JAKMIP2, ZNF681, TMEM178B, ZNF641,
ETV1, MMP16, USP34, AFF4, MIGA1, BMPR1A, GABRB3, DACH1, ZFP3, MEIS2, SLC16A9, SAMD5, COX18, RIMS2, DTNA, STXBP4, GPRASP3, SLC7A2, RGS17, RCAN3, UBR3, MAP2K4, TMEM260, ATP9A, LIG4,
ZNF561, APH1B, DMXL1, AKAP6, SKIC3, YIPF6, LCORL, ZNF616, PLEKHM3, TBC1D30, WDR19, TDRP, PAFAH1B1, RANBP2, HOMEZ, KCNJ8, ELMOD2, MTNR1B, PROX1, SOX6, PPP4R4, FAM169A, EXD2, LONRF2, MIA2,
KLHL42, LEPROTL1, NBEA, TRIM2, ZNF790, ARFGEF3, TMEM263, ZNF84, CACNA1D, DNALI1, VPS13C, RAB3C, GRIA2, ANKRD46, KIDINS220, SSR1, SETMAR, HCFC2, MAPK4, TMED8, WDR5B, ATP10D, CYP4V2, SNX25, RELCH,
ERP29, ZNF606, ZNF81, FBXO16, SLC7A14, SNX13, DIRAS2, SENP7, APPL2, PRR14L, STXBP5L, CACNB2, DMXL2, DNAJC18, APC, MTERF4, GPR75, BRAF, RAB9B, COQ10A, EPM2AIP1, PAX6, RNF180, PCDHA10, ZZZ3,
BLTP1, CDON, GRIK2, BTRC, KIF3A, CLSTN2, FBXL4, AP1G1, ATMIN, MEIS1, TENM4, FLVCR1, PRLR, ZNF559, MAPK10, CADPS, C1QTNF3-AMACR, ZNF280B, ENAM, TTC21B, CA10, AMMECR1LP1, SLC6A4, RPS6KA3, PCDHA8,
PTPRT, ZNF24, CNTN1, ASCC3, SERPINA10, FBXO38, GPR135, SPART, MARCHF6, TTC3, TXNDC15, SPA17, UFL1, PDZK1, PAPPA2, ZNF649, ZFP62, STAM2, TM2D3, AKAP11, ICA1L, GLRA3, HYDIN2, OR2A13P, WDR7,
FAR2P2, PTH2R, KL, EPB41L3, PIK3C2A, ZNF197, TENM1, PDK3, ZC3H14, ZNF14, RNF150, ZNF175, TECTA, USO1, MAP3K15, CREB3L2, ZBTB41, ETFDH, ENPP2, MTMR9, DLG2, PCDHA5, SIKE1, VPS37A, SNTG1,
SPATA7, PTPRD, CXXC4, DDX25, KIAA0319, IFT38, ARMCX2, ZSWIM5, ZNF615, RPRD1A, FOXP2, GOLM2, CFAP91, KCNB2, PTGER3, FAM120B, UTY, LINGO2, KRABD2, RP11-407N17.3, ELP2, BTBD3, NSUN4, PCNX1, CDS2
